PD074702
Homo sapiens, Probes & Drugs

Targets (5):
- ADRA1B (adrenoceptor alpha 1B): biochemical pActivity 7.77
- ADRA1D (adrenoceptor alpha 1D): biochemical pActivity 7.77
- ADRA1A (adrenoceptor alpha 1A): biochemical pActivity 7.77
- DRD2 (dopamine receptor D2): biochemical pActivity 8.31
- HTR1A (5-hydroxytryptamine receptor 1A): biochemical pActivity 8.21
